Organism: Homo sapiens
Source: miEAA, miRTarBase mature

microRNAs (1):
hsa-miR-335-5p

microRNA set: LSMEM1
